# Immunoglobulin-mediated membranoproliferative glomerulonephritis ORPHA:329903

Organism: Homo sapiens
Source: Enrichr library Orphanet Augmented 2021
Set type: genes associated with a disease
Resource: http://www.orphadata.org/

Genes (102):
- ABCA5 (ATP binding cassette subfamily A member 5)
- ABCA6 (ATP binding cassette subfamily A member 6)
- ABCA9 (ATP binding cassette subfamily A member 9)
- ABCC9 (ATP binding cassette subfamily C member 9)
- ABI3BP (ABI family member 3 binding protein)
- ADAM32 (ADAM metallopeptidase domain 32)
- AGO3 (argonaute RISC catalytic component 3)
- AL356053
- ALPK1 (alpha kinase 1)
- AMY2B (amylase alpha 2B)
- ANKAR (ankyrin and armadillo repeat containing)
- ANKRD12 (ankyrin repeat domain 12)
- ANKRD36 (ankyrin repeat domain 36)
- ANKRD36BP2 (ankyrin repeat domain 36B pseudogene 2)
- AP000769
- APOL4 (apolipoprotein L4)
- APOL6 (apolipoprotein L6)
- ASH1L (ASH1 like histone lysine methyltransferase)
- ASPA (aspartoacylase)
- ATG2B (autophagy related 2B)
- ATOSA (atos homolog A)
- BLTP1 (bridge-like lipid transfer protein family member 1)
- BRD10 (bromodomain containing 10)
- CARF (calcium responsive transcription factor)
- CARINH (colitis associated IRF1 antisense regulator of intestinal homeostasis)
- CCDC144A (coiled-coil domain containing 144A)
- CCDC144BP (coiled-coil domain containing 144B, pseudogene)
- CCDC7 (coiled-coil domain containing 7)
- CCDC91 (coiled-coil domain containing 91)
- CCPG1 (cell cycle progression 1)
- CD47 (CD47 molecule)
- CFAP69 (cilia and flagella associated protein 69)
- CFH (complement factor H)
- CFLAR (CASP8 and FADD like apoptosis regulator)
- CLK1 (CDC like kinase 1)
- CLK4 (CDC like kinase 4)
- CLN5 (CLN5 lysosomal BMP synthase)
- CMAHP (cytidine monophospho-N-acetylneuraminic acid hydroxylase, pseudogene)
- CNOT6L (CCR4-NOT transcription complex subunit 6 like)
- CREBRF (CREB3 regulatory factor)
- CYLD (CYLD lysine 63 deubiquitinase)
- CYP4V2 (cytochrome P450 family 4 subfamily V member 2)
- DENND4A (DENN domain containing 4A)
- DGKE (diacylglycerol kinase epsilon)
- DIPK2B (divergent protein kinase domain 2B)
- ELK4 (ETS transcription factor ELK4)
- EYS (EGF-like photoreceptor maintenance factor)
- FAM228B (family with sequence similarity 228 member B)
- FAM241A (family with sequence similarity 241 member A)
- GABPB2 (GA binding protein transcription factor subunit beta 2)
- GBP4 (guanylate binding protein 4)
- GCC2 (GRIP and coiled-coil domain containing 2)
- GOLGA8N (golgin A8 family member N)
- GPR155 (G protein-coupled receptor 155)
- HIPK3 (homeodomain interacting protein kinase 3)
- HYCC2 (hyccin PI4KA lipid kinase complex subunit 2)
- ITSN2 (intersectin 2)
- KLHDC1 (kelch domain containing 1)
- LNPEP (leucyl and cystinyl aminopeptidase)
- MAP3K5 (mitogen-activated protein kinase kinase kinase 5)
- MAST4 (microtubule associated serine/threonine kinase family member 4)
- MBNL1 (muscleblind like splicing regulator 1)
- MIGA1 (mitoguardin 1)
- MON2 (MON2 regulator of endosome-to-Golgi trafficking)
- MYCBP2 (MYC binding protein 2)
- N4BP2L2 (NEDD4 binding protein 2 like 2)
- NCOA7 (nuclear receptor coactivator 7)
- NEGR1 (neuronal growth regulator 1)
- ODF2L (outer dense fiber of sperm tails 2 like)
- PCGF5 (polycomb group ring finger 5)
- PCMTD1 (protein-L-isoaspartate (D-aspartate) O-methyltransferase domain containing 1)
- PHC3 (polyhomeotic homolog 3)
- POLK (DNA polymerase kappa)
- RICTOR (RPTOR independent companion of MTOR complex 2)
- RNF19A (ring finger protein 19A, RBR E3 ubiquitin protein ligase)
- RORA (RAR related orphan receptor A)
- RPAP2 (RNA polymerase II associated protein 2)
- SAMD9L (sterile alpha motif domain containing 9 like)
- SLC16A7 (solute carrier family 16 member 7)
- SLC25A16 (solute carrier family 25 member 16)
- SLFN12L (schlafen family member 12 like)
- SMARCA2 (SWI/SNF related BAF chromatin remodeling complex subunit ATPase 2)
- SP100 (SP100 nuclear body protein)
- SPATA6L (spermatogenesis associated 6 like)
- SPEF2 (sperm flagellar and cilia associated 2)
- STXBP5 (syntaxin binding protein 5)
- SYNE1 (spectrin repeat containing nuclear envelope protein 1)
- TACC1 (transforming acidic coiled-coil containing protein 1)
- TCAF2 (TRPM8 channel associated factor 2)
- TTC39B (tetratricopeptide repeat domain 39B)
- VPS13C (vacuolar protein sorting 13 homolog C)
- VPS13D (vacuolar protein sorting 13 homolog D)
- WHAMMP2 (WHAMM pseudogene 2)
- WHAMMP3 (WHAMM pseudogene 3)
- XAF1 (XIAP associated factor 1)
- XRN1 (5'-3' exoribonuclease 1)
- YAF2 (YY1 associated factor 2)
- ZBTB20 (zinc finger and BTB domain containing 20)
- ZMYM6 (zinc finger MYM-type containing 6)
- ZNF280D (zinc finger protein 280D)
- ZNF37A (zinc finger protein 37A)
- ZNF471 (zinc finger protein 471)
